Disease: Renpenning syndrome
Species: Homo sapiens
Database: GenCC gene-disease validity submissions
Identifier: MONDO:0010653

Genes (1):
- PQBP1 (polyglutamine binding protein 1): definitive (x-linked, Ambry Genetics); definitive (x-linked, ClinGen) PMID:14634649 PMID:15024694; strong (x-linked, Labcorp Genetics (formerly Invitae)) PMID:14634649 PMID:15782410; definitive (x-linked, G2P) PMID:3177467 PMID:7943045; 1 more
